Organism: Homo sapiens
Source: Enrichr library DisGeNET
Set type: genes associated with a disease
Resource: https://www.disgenet.org

Genes (67):
- AKR1C4 (aldo-keto reductase family 1 member C4)
- ATN1 (atrophin 1)
- BCL2 (BCL2 apoptosis regulator)
- CALCA (calcitonin related polypeptide alpha)
- CBLIF (cobalamin binding intrinsic factor)
- CCND1 (cyclin D1)
- CDKN2A (cyclin dependent kinase inhibitor 2A)
- CDR1 (cerebellar degeneration related 1)
- CDSN (corneodesmosin)
- CNTN2 (contactin 2)
- CREB1 (cAMP responsive element binding protein 1)
- CXCL8 (C-X-C motif chemokine ligand 8)
- DICER1 (dicer 1, ribonuclease III)
- DUT (deoxyuridine triphosphatase)
- FBN2 (fibrillin 2)
- FOXP3 (forkhead box P3)
- GP5 (glycoprotein V platelet)
- GPLD1 (glycosylphosphatidylinositol specific phospholipase D1)
- GPT (glutamic--pyruvic transaminase)
- HLA-A (major histocompatibility complex, class I, A)
- HLA-B (major histocompatibility complex, class I, B)
- HLA-DPB1 (major histocompatibility complex, class II, DP beta 1)
- HLA-DRB1 (major histocompatibility complex, class II, DR beta 1)
- HSP90AA1 (heat shock protein 90 alpha family class A member 1)
- IFNA1 (interferon alpha 1)
- IFNA13 (interferon alpha 13)
- IFNAR1 (interferon alpha and beta receptor subunit 1)
- IFNLR1 (interferon lambda receptor 1)
- IGFBP6 (insulin like growth factor binding protein 6)
- IL10 (interleukin 10)
- IL12B (interleukin 12B)
- IL18 (interleukin 18)
- IL6 (interleukin 6)
- ITGB2 (integrin subunit beta 2)
- IVNS1ABP (influenza virus NS1A binding protein)
- LAD1 (ladinin 1)
- MAVS (mitochondrial antiviral signaling protein)
- MIR155 (microRNA 155)
- MTTP (microsomal triglyceride transfer protein)
- MYBPH (myosin binding protein H)
- MYOM2 (myomesin 2)
- NT5E (5'-nucleotidase ecto)
- PAEP (progestagen associated endometrial protein)
- PANX2 (pannexin 2)
- PDCD1 (programmed cell death 1)
- PLAAT4 (phospholipase A and acyltransferase 4)
- PTPN11 (protein tyrosine phosphatase non-receptor type 11)
- RAE1 (ribonucleic acid export 1)
- RAG2 (recombination activating 2)
- RAN (RAN, member RAS oncogene family)
- RBM45 (RNA binding motif protein 45)
- RIGI (RNA sensor RIG-I)
- RUNX1T1 (RUNX1 partner transcriptional co-repressor 1)
- SLC25A3 (solute carrier family 25 member 3)
- SOCS3 (suppressor of cytokine signaling 3)
- TAC1 (tachykinin precursor 1)
- TFPI (tissue factor pathway inhibitor)
- TMC6 (transmembrane channel like 6)
- TNF (tumor necrosis factor)
- TOLLIP (toll interacting protein)
- TP53 (tumor protein p53)
- TPR (translocated promoter region, nuclear basket protein)
- TRBV20OR9-2 (T cell receptor beta variable 20/OR9-2 (non-functional))
- UBE2B (ubiquitin conjugating enzyme E2 B)
- VIP (vasoactive intestinal peptide)
- VTN (vitronectin)
- WLS (Wnt ligand secretion mediator)

Set: Persistent infection
